Relations of Homo sapiens CROT in curated interaction databases, through Pathway Commons

CROT interacts with ADGRG2 (HPRD) [PMID 15174051]; ADRA1B (HPRD) [PMID 15174051]; AGA (HPRD) [PMID 15174051]; AHSG (HPRD) [PMID 15174051]; ALB (IntAct/BioGRID/HPRD) [PMID 15174051]; AMPD3 (HPRD) [PMID 15174051]; AP1M1 (HPRD) [PMID 15174051]; AP4E1 (HPRD) [PMID 15174051]; APOA1 (HPRD) [PMID 15174051]; APOA2 (HPRD) [PMID 15174051]; APOA4 (HPRD) [PMID 15174051]; APOC1 (HPRD) [PMID 15174051]; APOC2 (HPRD) [PMID 15174051]; APOC3 (HPRD) [PMID 15174051]; APOE (HPRD) [PMID 15174051]; ARPC2 (BioGRID) [PMID 35831314]; ATM (HPRD) [PMID 15174051]; BBC3 (HPRD) [PMID 15174051]; CABLES1 (HPRD) [PMID 15174051]; CAMTA1 (HPRD) [PMID 15174051]; CASP6 (IntAct) [PMID 32814053]; CAT (IntAct/BioGRID) [PMID 29568061]; CD36 (IntAct/BioGRID) [PMID 28514442, 33961781]; CDC45 (HPRD) [PMID 15174051]; CDCP1 (HPRD) [PMID 15174051].
CROT interacts with CEP44 (HPRD) [PMID 15174051]; CFB (HPRD) [PMID 15174051]; CFD (HPRD) [PMID 15174051]; CFH (HPRD) [PMID 15174051]; CHKB (HPRD) [PMID 15174051]; CLCA2 (HPRD) [PMID 15174051]; CNOT1 (HPRD) [PMID 15174051]; CRB1 (HPRD) [PMID 15174051]; CST3 (HPRD) [PMID 15174051]; CTSL (HPRD) [PMID 15174051]; CYCS (IntAct) [PMID 32814053]; DCD (HPRD) [PMID 15174051]; DDX19B (BioGRID) [PMID 33961781]; DERL1 (HPRD) [PMID 15174051]; DGKG (HPRD) [PMID 15174051]; DICER1 (HPRD) [PMID 15174051]; DMD (HPRD) [PMID 15174051]; DSTN (BioGRID) [PMID 22939629]; EIF2AK4 (IntAct/BioGRID) [PMID 26186194, 28514442, 33961781]; F2 (HPRD) [PMID 15174051]; F7 (HPRD) [PMID 15174051]; FBP1 (IntAct/BioGRID) [PMID 28514442]; FGA (HPRD) [PMID 15174051]; FN1 (HPRD) [PMID 15174051]; GABBR1 (HPRD) [PMID 15174051].
CROT interacts with GARIN5B (HPRD) [PMID 15174051]; GAS2L2 (BioGRID) [PMID 33961781]; GATAD2B (IntAct/BioGRID) [PMID 28514442]; GCN1 (HPRD) [PMID 15174051]; GFAP (HPRD) [PMID 15174051]; GJC2 (HPRD) [PMID 15174051]; GRAP2 (HPRD) [PMID 15174051]; GSN (HPRD) [PMID 15174051]; H2BC12L (IntAct/BioGRID) [PMID 30021884]; HIP1 (IntAct) [PMID 32814053]; HNF4A (BIND) [PMID 14988562]; HP (HPRD) [PMID 15174051]; HPX (HPRD) [PMID 15174051]; IGDCC4 (HPRD) [PMID 15174051]; IGHG1 (HPRD) [PMID 15174051]; IGKC (HPRD) [PMID 15174051]; INTS14 (BioGRID) [PMID 26186194]; ITGA2 (HPRD) [PMID 15174051]; ITGB5 (HPRD) [PMID 15174051]; ITIH1 (HPRD) [PMID 15174051]; JARID2 (HPRD) [PMID 15174051]; KCNMA1 (HPRD) [PMID 15174051]; KLHDC4 (IntAct/BioGRID) [PMID 26186194, 28514442, 33961781]; KLK3 (HPRD) [PMID 15174051]; KRT1 (HPRD) [PMID 15174051].
CROT interacts with KRT10 (HPRD) [PMID 15174051]; KRT13 (HPRD) [PMID 15174051]; KRT14 (HPRD) [PMID 15174051]; KRT16 (HPRD) [PMID 15174051]; KRT5 (HPRD) [PMID 15174051]; KRT6A (HPRD) [PMID 15174051]; KRT6B (HPRD) [PMID 15174051]; KRT9 (HPRD) [PMID 15174051]; LARS2 (BioGRID) [PMID 35831314]; LAT (HPRD) [PMID 15174051]; LDB3 (HPRD) [PMID 15174051]; MIA2 (HPRD) [PMID 15174051]; MYL4 (HPRD) [PMID 15174051]; NCOA3 (HPRD) [PMID 15174051]; NLRC4 (HPRD) [PMID 15174051]; NPHS1 (HPRD) [PMID 15174051]; OBSL1 (HPRD) [PMID 15174051]; OR2T6 (HPRD) [PMID 15174051]; OR3A2 (HPRD) [PMID 15174051]; OR8D2 (HPRD) [PMID 15174051]; PALB2 (HPRD) [PMID 15174051]; PCDH1 (HPRD) [PMID 15174051]; PCED1B (HPRD) [PMID 15174051]; PDE4B (HPRD) [PMID 15174051]; PDZRN4 (HPRD) [PMID 15174051].
CROT interacts with PEG3 (HPRD) [PMID 15174051]; PEX5 (BioGRID) [PMID 20178365]; PF4V1 (HPRD) [PMID 15174051]; PLA2G4F (HPRD) [PMID 15174051]; PLAG1 (HPRD) [PMID 15174051]; POU6F2 (HPRD) [PMID 15174051]; PPBP (HPRD) [PMID 15174051]; PRG4 (HPRD) [PMID 15174051]; PRPF40A (IntAct) [PMID 32814053]; PRSS3 (HPRD) [PMID 15174051]; QTRT2 (HPRD) [PMID 15174051]; RAN (IntAct) [PMID 32814053]; RANBP2 (HPRD) [PMID 15174051]; RANBP3 (HPRD) [PMID 15174051]; RESF1 (HPRD) [PMID 15174051]; RLF (HPRD) [PMID 15174051]; RYR2 (HPRD) [PMID 15174051]; SACS (HPRD) [PMID 15174051]; SCAF1 (HPRD) [PMID 15174051]; SCN5A (HPRD) [PMID 15174051]; SEC61B (HPRD) [PMID 15174051]; SEMA6C (HPRD) [PMID 15174051]; SERPING1 (HPRD) [PMID 15174051]; SETX (HPRD) [PMID 15174051]; SGO2 (HPRD) [PMID 15174051].
CROT interacts with SH3BP5 (HPRD) [PMID 15174051]; SLA2 (HPRD) [PMID 15174051]; SLC1A5 (HPRD) [PMID 15174051]; SLC25A13 (HPRD) [PMID 15174051]; SLC9A8 (HPRD) [PMID 15174051]; SORBS3 (HPRD) [PMID 15174051]; SPAST (HPRD) [PMID 15174051]; SPATA31A7 (HPRD) [PMID 15174051]; ST13 (HPRD) [PMID 15174051]; TAF1 (BIND) [PMID 12808131]; THRAP3 (HPRD) [PMID 15174051]; TIAM1 (HPRD) [PMID 15174051]; TLN2 (HPRD) [PMID 15174051]; TMEM115 (HPRD) [PMID 15174051]; TRAPPC11 (HPRD) [PMID 15174051]; TSC22D1 (HPRD) [PMID 15174051]; TTN (HPRD) [PMID 15174051]; TTPAL (HPRD) [PMID 15174051]; TTR (HPRD) [PMID 15174051]; USP25 (IntAct/BioGRID) [PMID 26186194, 28514442, 33961781]; ZNF232 (HPRD) [PMID 15174051]; ZNF292 (HPRD) [PMID 15174051].